Gene list: Cerebellar cortex
Species: Mus musculus (genes given as human orthologs)
Database: Harmonizome dataset Allen Brain Atlas Adult Mouse Brain Tissue Gene Expression Profiles
Description: The superficial gray matter of the cerebellum. It consists of three layers, the stratum moleculare, stratum granulosum, and stratum purkinjense. (BRENDA Tissue and Enzyme Source Ontology, BTO_0000043)
Set type: tissue
Association: gene-tissue associations by differential expression of gene across tissues
Measurement: gene expression by in situ hybridization

High expression (1083):
ST8SIA2, ARFGAP1, MYBPC3, FGF7, RGL3, VMAC, MESP2, H1-0, ZNF219, EHD2, TCOF1, GFY, SLC9A5, CDC42BPA, SPTB, PRDM16, ODF2, STAP2, PIEZO1, LHPP, KCNC1, HECTD4, MIA3, CHERP, NFIA,
PAGR1, DNM3, WSCD2, ELAVL3, VPS37D, PCDHGC3, LALBA, SMARCD2, SKI, SYNE1, FNDC10, SRGAP2, PALM, PITPNM1, LURAP1, ZNF717, ASPH, CDKN1B, SYBU, ETV1, KCNK10, PSORS1C2, ANXA6, PSPC1, HIF3A,
SLC7A8, JMJD1C, RNF43, MMP25, FCGR1A, ACKR1, GPR137C, CD37, MAX, CXXC5, ZBTB46, NHERF1, FUNDC2, TJP2, PLA2G2F, IMPDH1, NAV2, RPS6KA1, MAN2A2, EXPH5, PARP6, MTCH2, PIM1, RUNDC3B, MTCL1,
ALS2, ARHGAP31, CDC42EP4, CRTAM, CASQ2, SIX2, SMG1, LGI4, WNK2, PAXBP1, KCNT1, GRID2, PTPRR, STK17B, MYOD1, MTUS1, NFIC, ZNF445, INSM1, RASAL3, UBN2, POLR1B, SLC41A3, DIDO1, GIT2,
GNG13, RPRD1B, SPHK2, UBL7, THOC2, PCBP4, EFHB, ARHGAP26, CDH15, FABP2, SYNDIG1, ZIC2, PPP6R2, PCP2, KITLG, SLC9A3, SLC1A6, CBLN3, PRPF38B, H4C16, THRAP3, NEUROD1, PDE5A, CARD6, C1orf21,
TEX261, SLC35C1, GPR63, CNR1, FOXP4, SLC4A4, PAQR6, DGKD, TMEM145, GALNT13, ATP2A3, PREX2, RDH11, LOC100507656, AKT2, TREH, PLPP6, MTSS1, DIPK2A, PDX1, SNAI1, ZNF710, HIPK2, CEP76, GRM4,
MMP24, FAM117A, CALHM2, PRAG1, PHACTR3, GRIK2, CHD7, NAT8B, ABLIM1, LRIG1, PLCH2, ACSBG1, PELP1, MLPH, ITPRIPL2, TPST2, TIMP4, HEPACAM, PCED1A, PPP1R10, PLEKHD1, TTLL5, WNT3, PCSK6, LHX1,
TMEM174, NR1I2, PCGF2, PLA2G2E, GDF10, DUSP10, THEM4, ERC1, HOPX, KHNYN, HERPUD2, FAM107B, RNF19B, PTPRZ1, TMEM109, DPF3, PMM2, ARHGAP5, ARHGAP33, PROKR1, STRN3, SNRK, HOMER3, INPP5E, SRI,
TMEM132A, FGD3, BCAR1, APPL2, PLXDC1, FKBP5, ARAP1, IGLON5, NEUROD2, CYTH3, SEPTIN2, APH1B, CHN2, DAO, ITCH, ASTN2, SUZ12, INPP4A, PWWP2A, CELF4, ZMIZ1, SFXN5, GAREM2, DUSP5, RIMS2,
MYBPC1, SLC25A16, PEPD, CEP72, METRN, SPRY3, PCDHGA8, GPRC5C, TRPC3, ST3GAL2, GSAP, PYCR1, HBEGF, PCDHGA5, ZNF687, POLR3GL, PTPRB, FAM107A, CADM3, CBLN1, PTCHD4, SLC20A2, TAF1C, POLR3K, TSPAN11,
RCOR2, CCL3L3, CUL3, PROK2, VPS13B, EEF1AKMT1, UBASH3B, PSEN2, KIT, CCNI, NUMB, GDPD1, A4GNT, NOBOX, POGK, PSD2, PRKG1, PTPRM, PHACTR4, CEP126, SMOX, ARFRP1, CBLL1, SNRNP200, FOXK2,
LNX2, RELN, PHC2, HDAC8, LCAT, KY, RPTOR, GOPC, ZDHHC14, INPP5B, PEX13, RGMA, GRIN2C, UNK, ATXN7L1, SHANK3, SYT12, HEATR5B, B3GNT5, AMER3, TMEM91, AIFM3, CDH22, RAB21, RALY,
PPP1R17, COL18A1, CNTN6, DAP, EDNRB, SPATA31G1, FRS2, CORO2B, MPP3, AFF1, B3GALNT2, RRP1B, PNPLA3, HHEX, SLC22A4, TIPE2, EMC7, SNAI2, TNC, PPFIA1, TCF20, PHF8, FMOD, HOXD1, ASRGL1,
ECE1, BRPF1, TATDN2, BTG1, LXN, CEP295NL, SIK2, TBX3, PI16, MYOG, EN2, TMEM41A, PEX10, IL16, SPHKAP, LIN7A, GDNF, DVL2, PHF3, HK2, FOXP3, FAR2, HSD11B1, PPM1B, ACOT2,
SMC3, NREP, PIGS, GSKIP, SELENON, TMEM47, PCDHAC2, CCNT2, SP7, OPN3, XRCC1, SVIL, MPIG6B, DGKZ, XYLB, OPRD1, CXCL14, GPR180, AMELY, MARCHF4, G6PD, CAMKK2, RMDN3, CALB2, CA4,
MPEG1, GOLGA7B, CLEC16A, SLC25A18, GID8, CDH18, GLDC, CCNK, SRRT, KCTD2, CERK, CIRSR, SEC61A1, CNKSR3, MPZL1, LRRC32, HOXC13, FAM78B, PTPN22, RAPGEFL1, GPR37L1, KATNB1, FOSL1, ZFP36L1, DNAJC12,
MEGF10, TREML1, AIG1, CCDC33, RADIL, ZIC1, MLLT6, A2M, TRIL, PIGG, TEX13A, KHSRP, RO60, THAP12, PRX, DRC5, UBE2L3, SESTD1, RAD9A, TBL1X, KCNN3, TIGD5, SLC66A2, CATSPER1, PRSS57,
PSCA, SEC14L2, ISX, NKAIN1, LGR4, TMEM266, CDK5RAP2, TMEM89, RBM20, ZRANB1, KAT6A, SAXO5, AHR, PAPPA2, BRD10, RPGRIP1, ARHGEF37, CRTC1, PPDPF, HES3, GLI1, ITFG2, TSPAN9, PIGK, ZNF608,
NWD1, KRT27, PTPN9, TMEM177, VGLL3, WIZ, UAP1L1, COMMD7, RAB43, CD300A, ARRB1, TRIM29, FERRY3, ADAM11, ST8SIA5, MAB21L4, SLC6A1, VPS33A, JUP, MCC, FAM167A, HPCAL1, SLC16A11, TMEM154, PATL1,
CNBP, KNDC1, PTAR1, TOLLIP, MRPL9, PES1, SLC1A3, PDHX, MAZ, ATN1, CDIN1, PDP2, RAB5B, MRTFB, LMNB2, SAMD8, POLE4, BHLHA9, NFE2, SUSD6, CYP4F12, POU5F1, ATL2, PLEKHO2, ELOVL4,
GAL3ST3, OTOG, RFX4, DMRTC2, RXYLT1, PIK3R3, RPRD2, GRIA4, MPP7, NTN1, KRABD3, CRHR1, NUMA1, CREB3L4, MRPS25, LIN28A, GFM2, ITGB1BP1, VIM, ANKRD53, PCDHGA1, TFAP2B, TMC8, PKP3, NPAS3,
PLAG1, SLC35D1, KCNIP4, PDCL, CKAP4, ABCG1, STAC, DPP6, INTS11, MS4A1, PCDHGA7, RAI2, LRRFIP1, HTRA1, BOC, FOXO3, PDE9A, FSHR, DRG2, ALPK2, SIKE1, PRR29, VPS9D1, ST8SIA6, DIRAS2,
TOR3A, MYORG, TRIOBP, IBTK, RAPGEF4, RMND5A, ORAI3, CCDC28B, AVEN, PAX6, CHD8, PCDHGA4, SHPRH, KMT2A, RNF182, TBX10, NTM, KCTD12, PPP1R18, KCNA6, BTBD3, SNED1, ATP1B2, TFF1, NFATC4,
ZNF775, ADCK2, CCND1, CDC42EP1, PCDHGB4, KDM5C, SON, SMARCC2, HTR1B, PLCB3, PUM2, RPP25L, LRP8, NT5M, OR51B6, CELSR1, TBC1D22B, PPP1R15B, SPC24, CEP120, SAP130, SYNE2, GIPC2, THSD7A, PCDHGA9,
SMARCD1, TMC5, RBL2, HCN4, ARHGAP20, DVL3, MYO10, ROBO3, FNBP1, ZBTB44, SPSB1, PHF10, STMN2, RIMS1, LINGO3, MNAT1, STRIP2, RIMS3, SERPINB9, PLEKHG6, RGS8, ARK2N, HOXC5, SLC25A19, ZP1,
DUS3L, HEG1, TTLL4, LAPTM4B, ZNF12, CD200R1L, DEGS1, VASN, IL2RB, TSPAN31, IER3, ATXN7, CTBP2, ELOVL2, GPBAR1, LUZP2, ROR2, GLIPR1L2, ICMT, HOXB9, WRAP53, CLDND1, GNA13, HEY2, RPS6KB2,
PLXNB2, RICTOR, CNPPD1, KIF13A, KCNIP1, RTEL1, USP28, PFKFB4, TOMM40L, KLF3, NDUFB7, CDK16, TM6SF1, ZNF583, NEURL1, CREG1, FZD7, SOS1, ADAMTSL1, COL27A1, GPC6, MORC2, LRCH1, IDE, RNH1,
CHML, EBF1, RASA3, RHOD, SRRM4, INSM2, TMEM230, PLA2G7, CAPN15, UPK2, GATA4, SERINC2, NFE2L3, ALG3, TSPAN15, TEX2, STK36, APEX2, SCRN1, HYLS1, DOCK9, SH2D1B, ATF5, CNOT4, P2RX4,
NYAP2, HIPK1, PCCB, NBR1, POU2F1, TRIM3, LFNG, TST, PPP6R1, ANKRD40, PTPN21, TMEM225, TEP1, PTPN13, BDKRB1, PCDHGB6, ARAP2, ETV4, SLC46A1, CCL13, MRGPRX4, PLA2G5, AQP4, SELENOS, CD248,
FOXF2, NLRP10, CALU, TMEM201, SHISA6, PPM1D, ERRFI1, LRRC20, PAX2, SMC6, SYTL3, SLC7A10, GM2A, FAAP100, HEYL, RPSA, TXLNB, CABLES1, PITPNM3, SCN2B, TIE1, CASR, COL5A1, HERC3, MAMDC2,
ECM2, TLNRD1, EXOC6B, STXBP5L, SOX14, AP1AR, DIPK1B, WHRN, WASF2, DOT1L, SRL, AUTS2, ASIC1, SCNN1B, SUN1, UBTF, CSDC2, CYP4A22, SCYL2, PPP1R16B, HELZ, SLC12A3, DCTN1, CTHRC1, ZNF526,
NEK2, CRKL, GNAQ, LHX5, PLTP, SCNM1, SYVN1, RORA, ZNF521, GPR33, EPB41L1, CFL1, GABRA6, CBLB, CMKLR1, ANO6, HSPA14, RNF112, NUP107, STK32B, ANKRD52, THOC7, ARHGEF26, MYL1, TAFA3,
BCL6, PAN2, SPOP, DCK, TMBIM1, HIPK3, KRT76, GOLPH3, ITGA3, MUC6, KCNK13, GOLGA1, FZD1, FNIP2, PBX2, MED12, YIF1B, DCUN1D5, PPARGC1B, VPS36, CTDSP1, CCDC137, INPP5A, PLA2G4D, MDK,
SH2B1, ZNF641, ZHX3, CBFA2T3, C6orf136, TLE3, SSH2, ADGRF2P, RSPH6A, GAPT, SIL1, SETD2, EIF2AK2, CNOT3, IGF2BP2, FOXA2, SAT1, ADPRHL1, LDB1, BRD2, CCPG1, YPEL2, MRPL49, CXCR1, TMEM243,
ZNF787, BRMS1, KCNJ9, TTLL3, DNAL4, TMEM64, CPSF7, SSC5D, ANAPC11, GCM1, WDR82, DZIP3, IPO5, TBC1D4, SDF2L1, EXTL2, SLC25A40, PHF5A, NRG2, TYRP1, GPD1, IFTAP, ABCD3, DUSP9, COA5,
KANK2, TMEM108, DNAJC3, THEMIS, P2RY13, DDIT3, PRM3, AADACL4, TMEM94, PTPRC, RPH3A, IER3IP1, SOX30, SVEP1, SRCAP, ITGA6, MAPKAPK2, ZNF865, GPR142, CIZ1, HOXD3, MPV17L2, CCDC92, BNIP5, PHACTR2,
PXN, RUSC1, BANF1, EXOC3L2, GALE, MAP7D1, SOWAHB, IGFBP5, INTS6, AGFG2, DIPK1C, MLEC, GRM1, RUNX1T1, ZFPM2, MSI1, JRKL, OPTC, GABPB2, EML5, FURIN, RAB3D, PLEKHO1, CA5B, SOX6,
ABHD3, TNFRSF13B, IFNGR2, SPRY4, SLCO5A1, DPY19L3, RAF1, DTX1, TNFSF12, TOB2, BIRC2, RAD21, RYR1, KRT84, PALS2, KIRREL3, PREX1, PLCB4, ZNF282, POU2AF2, WASF3, SH3GL1, PTPRA, TGIF2, UNC119B,
PIWIL4, INCENP, SOX15, STK10, ANKRD42, CA7, ATP2B3, CNIH4, GSTM5, IK, PCDHGB7, TTC28, STX1B, CDK5R2, CRTC2, IRF2BP1, NCKAP5, SH3GL2, GJD4, ADAMTS4, LSMEM1, BATF2, DEF8, TESC, MIDN,
MINDY2, ZNF346, C20orf173, ROBO4, ZNF322, MST1R, PPP2R5B, DNMT1, SFXN4, SFR1, POU4F2, SH2D4B, VAMP3, ATP4B, SAPCD2, DARS1, ZHX2, MNT, ZNF846, LATS2, CAMK2B, PTPN2, IFFO1, WDR36, TMEM135,
FOXN4, AMBRA1, PCDHGB2, C12orf42, NOL10, ENDOV, DKK4, UGGT2, HTRA3, NEXN, CLN6, STOM, TUBGCP4, NFIX, DNALI1, DMRTB1, ZNF473, TMEM204, MYADM, PHF2, MFAP3L, LAMTOR3, DYNLT1, ABL1, SLC6A6,
INPP1, CNPY1, CABP4, PCDHGA2, TLX3, KCNA10, VPS26B, CLDN5, TBX4, RAB5IF, DGKK, NAAA, SPATC1, GTF2H2, DACH1, C1orf198, ZNF799, SLC6A17, ETS1, CYP2C8, LMX1A, HTR5A, CHGB, DBI, PROP1,
PRRG1, ROCK1, LAMTOR1, USP24, CLCN1, XKR7, FREM1, CALHM6, MUTYH, BCAR3, PVALB, ALOX5AP, NUP62, BTBD1, SLC13A4, STRC, ARHGEF19, NUP153, PC, ORAI2, C1QTNF12, RAMP2, FOXH1, HNRNPU, NPR1,
NHSL1, PIGC, CHRND, BMPR1A, PGGT1B, TMEM37, BRF1, CACFD1

Low expression (515):
SNX8, PTPN11, MTAP, DPP4, DUSP19, TSHR, SNAPC5, NEIL2, DEDD, EHF, CLEC4A, NR0B1, RCCD1, SLC2A9, ADRB1, KISS1, MACIR, REG4, FMO2, SLF1, AMHR2, ADCK1, SH3GL3, OR7C1, SLC17A8,
SLC22A1, ZBED5, OR4Q3, DNAJB9, TBC1D14, THBS3, CHIC2, LAPTM5, COX15, ALDH3A1, PLA2G6, ZNF226, FLT3LG, ZFP64, ZSWIM6, PSMA7, SACK1B, LTO1, SPEG, MYL6B, MRNIP, NKAPD1, ANKRD17, DNAJC13, GPR82,
CAPN6, FGR, ZNF189, CLCF1, NR2E1, CATSPERZ, RAB27B, CSN2, CLEC7A, GOLGA4, KCNJ2, ENAH, WDR47, STXBP6, ATL1, CPA4, ETFBKMT, KLHL21, MC4R, SEC61A2, NCAPG2, TEX10, C1QTNF6, RORC, EIPR1,
SMURF1, NRP1, TSEN34, GBP3, SPATA31F1, TOX3, LMAN1L, ATG5, DYNLL1, ZNF511, NHLH1, PHKA2, TLE1, AURKC, PPIA, CCDC184, CRTAC1, RPS23, DRD5, THAP4, RGS4, YBEY, CWH43, FTSJ3, DRC3,
TMEM179, PDE1A, GATA1, ROBO1, ARF5, NSUN2, HINT2, ARPC1B, AFG1L, RPL27A, CSNK1E, BATF3, TGFBR1, EGF, FAM171B, TAF1A, HS6ST3, ALOX15, LTA4H, SNAPC1, PAOX, ARPC1A, FAM3C, CMSS1, GALNS,
MRM2, TANGO2, GSTM3, SWI5, PLD3, HSF2BP, ATXN7L3B, BTRC, TUBB2A, ANGPTL7, FABP5, HAUS6, NTPCR, SLC22A24, OPRM1, ALDH1B1, RPL23, ZNF366, GABRB3, N4BP2L1, HGF, BNIP3L, METTL27, POLR1H, KCNK9,
DRD3, RALYL, GPRASP3, ABCD1, MAK, SHOC2, BPIFB6, NOL6, CHRM3, PAK3, ERLIN1, ANKRD28, ERH, DDHD1, HK1, PFN2, SLC22A17, ALX3, CFAP20DC, CWC25, GPC1, VSNL1, LINGO1, AMOTL1, LRP3,
SLC16A5, KEAP1, PAM, NVL, SLC6A7, PKN1, CDK9, UCHL1, IFT74, HSP90AB1, GTSF1, MYCBP2, RERG, ANKRD11, CA3, IRX3, CACNB1, RAPSN, CENPM, DMTN, CTNNBIP1, SNTG1, INSYN2A, CACNA1H, STMN1,
LEPROT, NMT1, TPPP, FGF4, MAGEB16, GC, MMACHC, KCNT2, DENND4A, TXNDC5, ZNF524, MEST, VPS54, ZSCAN21, MARCKSL1, LMNA, FSTL5, CHSY3, TACR1, PTPRN, PPID, INTS10, APC, NDUFS6, ATP1B4,
KCNH6, NR2C1, ASPDH, UBE2E3, PRKAR1B, NRSN1, AGPAT4, ABCB7, SSBP4, CAPN7, PTPRH, TAPBPL, HTR2A, IDS, KCNMB3, EID3, COA3, AP1S1, POT1, MED11, GTF2H3, MSL3, PPP1R12A, F8, MAP1S,
MATK, BIRC3, RIOK3, ANO4, SPAG11B, FTO, HP1BP3, AP2M1, LIME1, TDRD7, APLP1, ATP5MF, ACP7, DACT2, MB, TSLIG3C, CHRNA7, CSTF2, CERS3, MEMO1, GPER1, CHRNA2, PDLIM7, NRP2, RBL1,
RBBP6, ADCK5, FAR1, NUDT16, BSCL2, TRO, OBI1, ARFGEF2, TCTN3, CD79B, FANCL, TLR2, PRPF38A, CENPB, THRA, RCC1, RBM6, CAV3, NLRP9, PRMT1, PLK4, ZNRF2, NIPAL3, SLX4, ECSCR,
BARD1, GRPR, TCEAL6, PCGF6, MS4A6A, PTGS1, RPL7A, CYP51A1, SAP18, WDR12, STRIP1, CHKA, MRM3, MYL4, ZNF773, GBX2, TERF1, MVK, PTCD2, PEX2, HSPH1, YLPM1, TP53INP1, GABRA3, DR1,
CCDC32, HMGB4, SLC1A1, AKAP1, UBE2N, ANKRD10, GTPBP4, PAFAH1B2, PIP4K2A, DKK3, PRIM1, SCOC, RPS28, FSCN1, CPA6, POU2F2, MAN2B1, DHX57, BNIPL, TCEA2, OSCP1, PNMT, BRD9, MEIG1, FEN1,
TCEAL9, TAF9, GALNTL6, BMPR2, LCT, MLLT11, PLEKHA2, UTP4, SART1, RPL35A, AK5, RHOB, PITHD1, TBC1D24, SUMO1, ZNF250, KANSL2, ARHGAP27, ESR1, ANKRA2, RPL5, PPAN, FUCA2, PCDH11X, RAC2,
WNT11, EP400, RPL8, TOR1AIP2, SEC31A, NECAB2, PRPF3, ZNF655, CPB2, GMPR, MOSPD3, SCAMP5, SNCAIP, RALGPS2, NXF1, MOB1A, ARHGAP4, COX7A2L, BAG2, OR13C8, DNAJC8, EVI2B, AMFR, CLEC1A, MAPK8IP3,
EXOSC2, MCTP1, TMEM87A, FAM50A, HSF4, ZNF365, TOR1AIP1, S100A10, RTN3, LLPH, RIOK2, AGR2, FZD10, NOL12, CDH8, ACTL6B, SLC25A51, JMY, AFF3, KIAA0319, SH3BP4, SART3, CCNC, FDPS, GADL1,
MTERF2, ACTB, ACTN2, CAMTA1, VPS35, XPNPEP2, LANCL2, TMEFF1, EVL, EFNA4, KCNA5, NETO1, ARHGAP19, SIPA1L2, B3GALNT1, TSPO2, USP11, WNT2, RGS11, SEM1, RIMBP2, RPS16, NYAP1, AFAP1L1, TMEM175,
HMCES, PGAP1, NDUFB9, CDO1, TRAK2, ACRBP, RSAD1, AHRR, SEMA5B, RESP18, C18ORF21, DHX30, FRAT1, LRIT2, OR8H1, MAP2K3, CETN2, PPP6C, FHL5, TREX1, GOLGA7, LEF1, RABEPK, GABRA2, CACYBP,
JAM3, DOK5, LY9, SLC39A11, MTF2, LSS, TRAPPC6B, SLC22A14, GAN, ERBB4, GNE, TCAF1, FAM120C, NSG2, RPS21, UGDH, PIK3C3, MYLK3, TMEM150A, RAB9A, IQCH, HIRIP3, ANKRD61, CDKN2C, HESX1,
ALG14, TTC3, RPS6KA4, CEP170, ALG5, PNLIP, HDAC3, MCF2, PGRMC1, DBNL, TFPT, ROGDI, FCRL5, HACD2, WDR11
